# PMC3303130-NIHMS40463-supplement-4.xls-KamKwaMuk AA Differences-Human geneID TEAD1

Organism: Homo sapiens
Source: Enrichr library Rummagene transcription factors
Set type: gene sets mined from supplementary tables of open-access papers
Resource: https://rummagene.com/

Genes (1057):
AADACL4, ABCA13, ABCA4, ABCA9, ABCB10, ABCB5, ABCC1, ABCC12, ABCF3, ABCG8, ABHD1, ABI3BP, ACAD10, ACCSL, ACOX3, ADA, ADAM10, ADAM12, ADAM19, ADAMTS5, ADAR, ADGRA1, ADGRE1, ADGRE2, ADGRE5,
ADGRF3, ADGRL1, AGBL3, AGPAT5, AJM1, AK8, AKAP12, AKAP3, AKNAD1, AKR1B10, AKR1B15, ALG9, ALPK2, AMIGO2, AMPH, ANGPT4, ANGPTL6, ANKMY1, ANKRD31, ANKRD35, ANKS1B, ANP32D, AOX1, AP4B1, AP4E1,
AP5S1, AP5Z1, APLP1, APOB, APOBEC3B, APOBEC3D, APOBEC3F, APOBEC3G, APOBEC3H, APOL6, AQP8, ARHGAP9, ARHGEF28, ARHGEF40, ARID2, ARMC10, ARMC5, ARMC8, ARMCX5-GPRASP2, ASPDH, ASTL, ATCAY, ATF6, ATOSA, ATP10A,
ATP10D, ATP13A1, ATP13A5, ATP2B2, ATP7B, ATP8B1, ATXN2, B3GLCT, B4GALNT2, BBS7, BDH2, BDP1, BIRC2, BNC2, BPIFB1, BPIFB3, BRCA1, BRDT, BRPF3, BSN, BST2, BTBD9, BTN2A1, BTN2A2, BTN2A3P,
BTNL2, BTRC, C7, CACNA1F, CACNA1I, CACNG4, CAPN10, CARMIL3, CARS1, CASC3, CASP14, CASP4, CASP5, CASS4, CATSPERD, CC2D1B, CCDC125, CCDC14, CCDC146, CCDC172, CCDC175, CCDC180, CCDC185, CCDC191, CCDC27,
CCDC60, CCDC62, CCDC89, CCL1, CCR9, CD276, CD2BP2, CD300C, CD3E, CD44, CD99, CD99L2, CDH12, CDHR3, CDK5RAP2, CDKL1, CELSR1, CEMIP2, CEP164, CEP192, CEP250, CEP295, CEP350, CERS3, CES5A,
CFAP126, CFAP184, CFAP251, CFAP46, CFAP54, CFAP58, CFAP61, CFAP70, CFTR, CHEK1, CHL1, CHMP1A, CKAP5, CLASP2, CLBA1, CLEC14A, CLEC6A, CLINT1, CLSTN2, CNDP1, CNOT4, CNTNAP5, COL18A1, COL22A1, COL6A3,
COL6A6, COL9A2, COLEC11, COQ8B, CPA3, CPAP, CPN2, CPNE1, CPSF4L, CRB1, CREB3, CRISP2, CROCC, CRYBG3, CRYGN, CRYL1, CSF2RA, CSPG4, CST7, CST8, CTIF, CTLA4, CTSB, CUBN, CWC22,
CXCL16, CYP19A1, CYP20A1, CYP2A13, CYP2A6, CYP2A7, CYP4B1, DAB2, DARS2, DCAF4, DCAF4L1, DCAF4L2, DCDC2C, DCHS2, DDX56, DECR1, DEFB118, DELE1, DENND2A, DENND5B, DHX32, DHX35, DISC1, DISP1, DIXDC1,
DMXL1, DNAH1, DNAH10, DNAH11, DNAH17, DNAH3, DNAH9, DNAI2, DNAJC21, DNMT1, DOCK2, DOCK8, DOCK9, DOP1B, DPH5, DPP4, DPY19L3, DPY19L4, DRC1, DRC10, DSG2, DSG3, DSG4, DSPP, DTL,
DUSP1, DYNAP, DYSF, ECH1, ECSIT, EDRF1, EEF1A2, EEF2KMT, EFCAB8, EFCAB9, EGFLAM, EHD1, EHHADH, EIF4E1B, EIF4ENIF1, EIF5, ELAPOR1, ENDOU, EPB42, EPHA1, EPPIN, EPPIN-WFDC6, ERCC6, ERICH1, ESCO1,
ESF1, ESR2, ETFBKMT, EVC, EXOC3, EXOC4, EXOSC10, EXPH5, EXTL1, EXTL3, F13B, FAM124A, FAM149A, FAM177A1, FAM187B, FAM47A, FAM47B, FAM47C, FAM47DP, FAM47E, FAM47E-STBD1, FAM53B, FAM81B, FAM86B1, FAM86B2,
FAM89A, FAM90A1, FAM90A10, FAM90A12, FAM90A13, FAM90A14, FAM90A15, FAM90A16, FAM90A17, FAM90A18, FAM90A19, FAM90A20, FAM90A22, FAM90A23, FAM90A24, FAM90A26, FAM90A27P, FAM90A2P, FAM90A5, FAM90A7, FAM90A8, FAM90A9, FAN1, FANK1, FASTKD1,
FAT1, FAT2, FAT4, FBP2, FBXL6, FBXO33, FCSK, FGFR4, FLACC1, FLG2, FLT3, FMNL2, FN1, FNDC7, FRMPD1, FSCB, FTO, FUT8, FXYD3, GABRB3, GABRR1, GANC, GAP43, GART, GBF1,
GBP1, GBP2, GBP3, GCFC2, GCNT2, GDPD4, GEN1, GGA1, GHR, GIMAP8, GINS3, GLB1L3, GMEB2, GOLGB1, GPA33, GPATCH4, GPR156, GPR183, GPRASP2, GPRC5A, GPRC5D, GPX5, GRM6, GRPEL2, GSDMC,
GSTA1, GSTA2, GSTA3, GSTA5, H1-6, HADHA, HAVCR1, HAVCR2, HBP1, HDAC5, HEATR1, HECW1, HEG1, HELB, HEXA, HEYL, HIPK1, HIVEP2, HIVEP3, HLA-DOA, HLA-DQA1, HLA-DQA2, HLA-DQB1, HLA-DQB2, HLA-DRB1,
HLA-DRB3, HLA-DRB4, HLA-DRB5, HMCN1, HMGXB3, HOOK2, HPX, HR, HSD3B1, HSD3B2, HTT, HYDIN, IBTK, ICOSLG, IFI27, IFI27L1, IFI27L2, IFT140, IFT54, IGDCC4, IGF2R, IGFL2, IGFL3, IGFL4, IGFN1,
IGHMBP2, IHO1, IKZF4, IL33R, IL34, IL38, IL9R, IMMT, IMPG1, INCENP, ING1, INSYN2B, INTS4, IQGAP2, IQGAP3, ITGA10, ITGAE, ITIH5, ITPRIPL1, ITSN1, JAK3, JHY, KANK2, KATNIP, KCNAB2,
KCNE4, KCNJ15, KCNMB3, KHDC1, KHDC1L, KIAA1217, KIAA1614, KIF17, KIF20A, KIF24, KIF2B, KIR2DL1, KIR2DL2, KIR2DL3, KIR2DL4, KIR2DL5A, KIR2DL5B, KIR2DP1, KIR2DS1, KIR2DS2, KIR2DS3, KIR2DS4, KIR2DS5, KIR3DL1, KIR3DL2,
KIR3DL3, KIR3DP1, KIR3DS1, KIT, KL, KLF11, KLK4, KNG1, KNOP1, KRT15, KRT83, KRTAP3-1, KYAT1, LAMA1, LAMA3, LAMB1, LAMB3, LAX1, LBP, LCT, LDAH, LETM2, LGALS3BP, LINGO2, LIPE,
LIPG, LIPM, LIPT1, LMBR1, LRFN2, LRIG3, LRP1, LRP2, LRP2BP, LRP4, LRRC17, LRRC37A, LRRC37A2, LRRC37A3, LRRC37B, LRRC66, LTN1, LUZP2, LYVE1, LZTS1, MAN2B1, MAP3K20, MAST4, MATN2, MC3R,
MCM10, MCOLN3, MDC1, MDN1, MED17, MEI1, MEPE, MERTK, MFGE8, MGMT, MIA3, MICAL2, MINAR1, MKKS, MKS1, MMAB, MMP13, MMP14, MMP27, MMP3, MOCOS, MROH2A, MROH2B, MROH7, MROH8,
MRPS2, MRTFB, MSLN, MSRB2, MTG2, MTIF2, MTIF3, MTNR1A, MTUS1, MUC13, MUC16, MUC21, MXD4, MYBPC3, MYH14, MYO10, MYO15A, MYO3A, MYO5C, MYO7A, MYOM2, MYT1, MYT1L, NAV2, NBN,
NCAPD3, NCOR2, NDUFS4, NEDD4L, NEDD9, NEFH, NEK10, NELL1, NFAM1, NHS, NIN, NINL, NIPAL3, NISCH, NLRC5, NLRP1, NLRP2, NLRP7, NOBOX, NOL9, NOP14, NOS1, NOX1, NPHP1, NPNT,
NPSR1, NR1H3, NR1I2, NRCAM, NRDE2, NSD2, NSRP1, NTSR1, NUP133, NUP210, NWD1, OAZ1, OGFOD1, OLR1, OR10A4, OR10AD1, OR10H3, OR10H4, OR10P1, OR10T2, OR13C8, OR13D1, OR13G1, OR14A2, OR1A1,
OR1A2, OR1C1, OR1N1, OR1N2, OR2A25, OR2AG1, OR2AG2, OR2D2, OR4L1, OR4N5, OR51C1, OR51D1, OR51F2, OR52E2, OR52E6, OR52E8, OR52M1, OR5AR1, OR5AU1, OR5J2, OR6A2, OR6B1, OR6B2, OR6B3, OR6C3,
OR6C65, OR6K2, OR6P1, OR6S1, OR6Y1, OR7A2P, OR7E24, OR8G1, OR9G4, ORMDL2, OSBPL11, OSGEP, OTOA, OTOF, OTOP3, P2RX4, PACS1, PADI3, PAMR1, PAPPA2, PAPSS2, PARP14, PARP16, PARP4, PASK,
PAX7, PCF11, PCNX2, PDE1C, PDE3A, PDGFRA, PDHA2, PDIA5, PDP2, PDSS1, PDZD2, PGAP6, PGGT1B, PHF12, PHLPP2, PIH1D2, PIM1, PIP, PIPOX, PIWIL4, PKD1, PKD1L1, PKDREJ, PKHD1, PLAAT5,
PLAT, PLBD1, PLCE1, PLCL1, PLEKHA7, PLEKHG2, PLTP, PLXNA4, PNLDC1, POGLUT1, POLE, POLL, POLN, POLQ, POMGNT1, POMK, POU6F1, PP2D1, PPA1, PPEF2, PPIE, PPP1R14D, PPP1R15B, PRAP1, PRDM4,
PRDM7, PRDM9, PRSS35, PSD3, PSD4, PSMB11, PTCD3, PTCHD3, PTPRJ, PTPRU, PXN, PYGB, QRICH2, R3HCC1L, R3HDM1, RAET1E, RAET1G, RAET1L, RAG2, RBFA, RDH12, RECK, RECQL5, REG3G, RELN,
REST, RFT1, RFTN1, RGS3, RHAG, RHBDF2, RHCE, RHD, RHPN2, RHPN2P1, RILPL1, RMP64, RNASEH1, RNF148, RNF180, RNF43, RNPEP, ROBO3, RORA, RP1, RPAP1, RPE65, RPLP0, RPLP0P6, RPTN,
RRAS2, RRBP1, RSPO4, RTP3, RTP4, RXFP3, SACK1D, SACS, SAMD4A, SAMD9L, SASH1, SCGB2A1, SCGB2A2, SCMH1, SCN1B, SCN3A, SDK1, SDR42E1, SEC16B, SEC24C, SEC31A, SELE, SEMA5B, SEMA6A, SEMG1,
SEMG2, SEPTIN12, SERF1A, SERF1B, SERPINA1, SERPINA9, SERPINB10, SERPINB2, SERPING1, SERPINH1, SETD4, SFMBT2, SGCA, SGCZ, SGO2, SGPP2, SH2D3C, SH3BP4, SH3TC1, SHOC2, SHROOM4, SIGLEC1, SIGLEC24P, SIGLECL1, SIRPB1,
SIRPG, SKAP1, SKP1, SLC14A2, SLC15A1, SLC16A12, SLC16A6, SLC22A10, SLC22A25, SLC22A3, SLC22A9, SLC25A35, SLC26A11, SLC26A4, SLC2A7, SLC31A1, SLC35F4, SLC38A4, SLC43A1, SLC45A2, SLC60A2, SLC6A9, SLC9A4, SLCO2B1, SLFN11,
SLFN13, SLFN5, SLITRK6, SNCAIP, SNX18, SNX19, SNX20, SOHLH1, SORCS2, SOWAHB, SPACA9, SPAG1, SPAG8, SPATA16, SPATA19, SPATA4, SPEN, SPINK4, SPINK5, SPOCD1, SPOUT1, SPP1, SPRED1, SPTA1, SRCAP,
SRM, SRRM4, ST18, STAM, STAP2, STARD9, STIL, STING1, STK31, STK36, STKLD1, STON2, STYXL2, SUDS3, SUGP2, SUN1, SUOX, SV2B, SVIL, SYBU, SYCE3, SYCP2L, SYNE1, SYNE3, SYNM,
SYT16, TAC4, TAF1, TAF1L, TAL2, TAPBPL, TARS3, TAS2R41, TAS2R60, TBC1D14, TBC1D21, TBC1D30, TBC1D8, TBPL2, TCAP, TCF23, TCHH, TCTN3, TDP1, TDRD7, TECTA, TEDC2, TENM1, TENM4, TEX2,
TG, TGOLN2, TIMELESS, TIMM17A, TIRAP, TLN2, TM6SF1, TMCO6, TMEM117, TMEM212, TMEM214, TMEM8B, TMOD2, TMPRSS11A, TNFAIP6, TNFRSF10A, TNFRSF10B, TNFRSF10C, TNFRSF10D, TNFRSF19, TNRC6A, TNS3, TOLLIP, TOP1MT, TOPBP1,
TPO, TPRA1, TREML2, TRIM17, TRIM29, TRIM65, TRIOBP, TRIT1, TRPM1, TRPV2, TSFM, TSR1, TTC12, TTC21A, TTC22, TTC27, TTLL4, TTLL5, TTN, TTR, TUBGCP6, TUT7, UBAP1, UBAP2, UBE2J2,
UBN1, UBQLN4, UBR4, UBXN6, UFC1, UGT3A1, UGT3A2, ULBP1, ULBP2, ULBP3, UNC45B, UNC80, UNG, URB1, USF3, USHBP1, USP19, USP42, USP44, USP54, VAT1, VILL, VIT, VPS13B, VPS50,
VWA3A, VWA3B, VWF, WARS2, WDCP, WDR24, WDR38, WDR44, WDR81, WDR87, WDR88, WIPI2, WWP1, XBP1, XIRP2, YARS1, YBEY, ZBTB40, ZBTB49, ZC3H12A, ZC3HAV1, ZCCHC2, ZCWPW1, ZDBF2, ZFYVE26,
ZG16B, ZKSCAN2, ZNF124, ZNF136, ZNF202, ZNF235, ZNF280D, ZNF324, ZNF324B, ZNF333, ZNF354A, ZNF354C, ZNF407, ZNF428, ZNF473, ZNF507, ZNF511, ZNF592, ZNF609, ZNF670, ZNF7, ZNF780A, ZNF780B, ZNF804B, ZNF831,
ZPBP2, ZSCAN2, ZSCAN30, ZSCAN4, ZSWIM3, ZXDA, ZXDB

Study: PMC3303130
